Organism: Danio rerio
Source: FishEnrichr library GO Biological Process 2018
Set type: genes annotated to a Gene Ontology biological process

Genes (53):
sgsm1a arfip1 arf1 rab40c rab11bb drc4 snx27b zgc:101559 arf4b rab7a ift27 si:dkey-238d18 septin12 vps26a rab42a kif13a trim23 rab3b si:dkey-34d22 vps26c atg13 arfip2b rab4a stx1b mrap2a
arfrp1 tbc1d30 rab40b glrbb arfip2a si:ch1073-165f9 stx6 septin15 rab11ba arf4a septin10 rab3c rab39ba zgc:172065 wdr45b wls vps26b rab3aa sgsm1b pigk stx3a ift22 arl4aa arl4ca snx27a
arl4ab stx1a arl4cb

Gene list: arl11
